GO term: meiotic gene conversion
Species: Mus musculus
Database: Gene Ontology annotations
Description: The cell cycle process in which genetic information is transferred from one helix to another. It often occurs in association with general genetic recombination events, and is believed to be a straightforward consequence of the mechanisms of general recombination and DNA repair. For example, meiosis might yield three copies of the maternal version of an allele and only one copy of the paternal allele, indicating that one of the two copies of the paternal allele has been changed to a copy of the maternal allele.
Identifier: GO:0006311
Synonyms: gene conversion without reciprocal crossover
Parent terms: is a gene conversion; is a meiosis I cell cycle process
Aspect: biological process
Evidence codes: IMP mutant phenotype; ISO sequence orthology

Genes annotated directly (3):
- Prdm9 (PR domain containing 9): acts upstream of or within, ISO
- Rnf212 (ring finger protein 212): involved in, IMP PMID:23396135; IMP PMID:24390283
- Tex11 (testis expressed gene 11): involved in, IMP PMID:18369460
